melioidosis
Xenopus tropicalis, Alliance of Genome Resources disease annotations

A primary bacterial infectious disease that results in infection, has material basis in Burkholderia pseudomallei, which is transmitted by contact with the contaminated water or soil. The infection has symptom fever, has symptom respiratory distress, has symptom chest pain, and has symptom stomach pain.

Identifier: DOID:5052
Synonyms: acute and fulminating melioidosis; melioidoses; Nightcliff gardener's disease; pseudoglanders; subacute and chronic melioidosis; Whitmore's disease
Parent terms: is a primary bacterial infectious disease; is a Burkholderia Infections
Evidence codes: IEA electronic annotation

Associated genes (7):
- LOC116407943 (uncharacterized LOC116407943): marker via orthology, IEA based on IFNA1 (Hsa)
- LOC101731406 (urokinase plasminogen activator surface receptor-like): marker via orthology, IEA based on PLAUR (Hsa)
- LOC116408033 (interferon omega-1-like): marker via orthology, IEA based on IFNA1 (Hsa)
- serpinf1 (serpin peptidase inhibitor, clade F (alpha-2 antiplasmin, pigment epithelium derived factor), member 1): marker via orthology, IEA based on SERPINF1 (Hsa)
- LOC116407924 (interferon alpha-3-like): marker via orthology, IEA based on IFNA1 (Hsa)
- LOC101731336 (urokinase plasminogen activator surface receptor-like): marker via orthology, IEA based on PLAUR (Hsa)
- LOC116412419 (uncharacterized transmembrane protein DDB_G0289901-like): marker via orthology, IEA based on PLAUR (Hsa)
